# congenital diarrhea 5 with tufting enteropathy

Organism: Xenopus tropicalis
Source: Alliance of Genome Resources disease annotations
Evidence codes: IEA electronic annotation

A congenital diarrhea characterized by intractable diarrhea of infancy with villous atrophy, absence of inflammation, and intestinal epithelial cell dysplasia manifesting as focal epithelial tufts in the duodenum and jejunum that has material basis in homozygous or compound heterozygous mutation in the EPCAM gene on chromosome 2p21.

Associated genes (1):
- epcam (epithelial cell adhesion molecule): implicated via orthology, IEA based on EPCAM (Hsa), Epcam (Mmu)

Identifier: DOID:0060776
Synonyms: congenital diarrhoea 5 with tufting enteropathy; congenital familial intractable diarrhea with epithelial or epithelium abnormalities; congenital familial intractable diarrhoea with epithelial or epithelium abnormalities; congenital tufting enteropathy; CTE; DIAR5
Parent terms: is a autosomal recessive disease; is a congenital diarrhea; is a Malabsorption Syndromes; is a Infantile Diarrhea
